# Z2(WBbt:0004576)

Organism: Caenorhabditis elegans
Source: WormEnrichr library Anatomic Associations WormBase 2018
Set type: genes associated with an anatomical structure

Genes (38):
inx-21, vab-1, daf-18, mes-3, pan-1, mdf-1, cgh-1, mes-2, mcm-4, gem-4, sun-1, vbh-1, lin-26, mom-2, inx-22, klp-18, htp-3, nos-3, set-2, dao-5, nos-1, gld-4, mel-11, mes-4, spn-4,
ced-7, ima-2, inx-8, nos-2, inx-14, let-502, mes-6, hsp-90, gpa-16, rec-8, cdc-25.1, inx-9, xnd-1
